subtelomeric heterochromatin formation
Macaca mulatta, Gene Ontology annotations

The compaction of chromatin into heterochromatin at the subtelomeric region.

Identifier: GO:0031509
Synonyms: chromatin silencing at telomere; heterochromatic silencing at telomere; subtelomeric heterochromatin assembly; subtelomeric silencing; telomere chromatin silencing; Telomere Position Effect
Parent terms: is a constitutive heterochromatin formation
Aspect: biological process
Evidence codes: IBA biological aspect of ancestor; IEA electronic annotation

Genes annotated directly (2):
- DOT1L (DOT1 like histone lysine methyltransferase): involved in, IBA
- SIRT1 (sirtuin 1): involved in, IBA

Genes annotated directly: involved in, IEA (5):
ATRX, EZH2, HAT1, RIF1, SIRT6
